Organism: Gallus gallus
Source: Gene Ontology annotations
Aspect: cellular component
Evidence codes: IBA biological aspect of ancestor; IEA electronic annotation; TAS traceable author statement

Genes annotated directly (4):
- HDAC1: part of, TAS PMID:12711221; IEA
- HDAC2: part of, TAS PMID:12711221; IEA
- HDAC3: part of, TAS PMID:12711221; IBA; IEA
- HDAC4: part of, TAS PMID:12711221; IBA

Genes annotated directly: part of, IBA (9):
- HDAC8
- ZNF541 (zinc finger protein 541)
- TRERF1 (transcriptional regulating factor 1)
- RCOR1 (REST corepressor 1)
- A0A8V0YVC0
- RCOR3 (REST corepressor 3)
- MIDEAS
- TBLX1 (transducin beta like X1)
- HDAC7

Genes annotated directly: part of, IEA (14):
CBX5, DNTTIP1, HDAC10, KDM3A, KDM3B, LOC107048990, MIER1, MIER2, NCOR1, NRIP1, RBBP4, RBBP7, RERE, SIN3A

Genes annotated directly: part of, IBA; IEA (4):
- HDAC11
- MBD2 (methyl-CpG binding domain protein 2)
- PHF21A (PHD finger protein 21A)
- SAP30 (Sin3A associated protein 30)

Further genes annotated to more specific terms (25):
- BRD8 (bromodomain containing 8)
- ING1 (inhibitor of growth family member 1)
- SUDS3 (SDS3 homolog, SIN3A corepressor complex component)
- MTA1 (metastasis associated 1)
- ACTR6 (ARP6 actin-related protein 6 homolog)
- MBD3 (methyl-CpG binding domain protein 3)
- MTA3 (metastasis associated 1 family member 3)
- SIN3B (SIN3 transcription regulator family member B)
- ING3 (inhibitor of growth family member 3)
- CHD5 (chromodomain helicase DNA binding protein 5)
- SAP130 (Sin3A associated protein 130)
- CHD4 (chromodomain helicase DNA binding protein 4)
- CDK2AP2 (cyclin dependent kinase 2 associated protein 2)
- EP400 (E1A binding protein p400)
- SETD5 (SET domain containing 5)
- GATAD2A (GATA zinc finger domain containing 2A)
- ANP32E (acidic nuclear phosphoprotein 32 family member E)
- MTA2 (metastasis associated 1 family member 2)
- FAM60A (family with sequence similarity 60 member A)
- KMT2E (lysine methyltransferase 2E)
- LOC107050721 (chromodomain-helicase-DNA-binding protein 3-like)
- CFDP1 (craniofacial development protein 1)
- PHF12 (PHD finger protein 12)
- VPS72 (vacuolar protein sorting 72 homolog)
- BRMS1L (breast cancer metastasis-suppressor 1-like)

GO term: histone deacetylase complex
A protein complex that possesses histone deacetylase activity.
Identifier: GO:0000118
Synonyms: HDAC complex
Parent terms: is a nuclear protein-containing complex; is a catalytic complex; part of nucleoplasm
Child terms with annotated genes: Swr1 complex (7); NuRD complex (13); Set3 complex (2); Rpd3L-Expanded complex (2); Sin3-type complex (10)
